peripheral nervous system disease
Xenopus laevis, Alliance of Genome Resources disease annotations

A nervous system disease that affects the peripheral nervous system.

Identifier: DOID:574
Synonyms: peripheral nerve disease; peripheral nerve diseases; peripheral nervous system diseases; Peripheral Nervous System Disorders; PNS (peripheral nervous system) diseases; PNS Disease
Parent terms: is a nervous system disease
Child terms with annotated genes: autoimmune disease of peripheral nervous system (42); Harel-Yoon syndrome (2); leprosy (19); autonomic nervous system disease (43); mononeuropathy (13); peripheral nervous system neoplasm (86); polyneuropathy (68); neuritis (14); nerve compression syndrome (4); neuropathy (1343); Inherited Peripheral Neuropathy (2); Amyloid Neuropathies (7); Congenital Pain Insensitivity (8); diabetic neuropathy (49)
Further genes annotated only to more specific terms: 1438
Evidence codes: IEA electronic annotation

Associated genes (18):
- apoe.L (apolipoprotein E L homeolog): implicated via orthology, IEA based on APOE (Hsa)
- apoe.S (apolipoprotein E S homeolog): implicated via orthology, IEA based on APOE (Hsa)
- dusp1.L (dual specificity phosphatase 1 L homeolog): marker via orthology, IEA based on DUSP1 (Hsa)
- dusp1.S (dual specificity phosphatase 1 S homeolog): marker via orthology, IEA based on DUSP1 (Hsa)
- gh1.L (growth hormone 1 L homeolog): implicated via orthology, IEA based on GH1 (Hsa)
- gh1.S (growth hormone 1 S homeolog): implicated via orthology, IEA based on GH1 (Hsa)
- gstp1.L (glutathione S-transferase pi 1 L homeolog): implicated via orthology, IEA based on GSTP1 (Hsa)
- gstt1.L (glutathione S-transferase theta 1 L homeolog): implicated via orthology, IEA based on GSTT1 (Hsa)
- il10.L (interleukin 10 L homeolog): implicated via orthology, IEA based on IL10 (Hsa)
- il10.S (interleukin 10 S homeolog): implicated via orthology, IEA based on IL10 (Hsa)
- ngf.L (nerve growth factor L homeolog): implicated via orthology, IEA based on NGF (Hsa)
- ngf.S (nerve growth factor S homeolog): implicated via orthology, IEA based on NGF (Hsa)
- ptgs2.L (prostaglandin-endoperoxide synthase 2 L homeolog): marker via orthology, IEA based on PTGS2 (Hsa)
- ptgs2.S (prostaglandin-endoperoxide synthase 2S homeolog): marker via orthology, IEA based on PTGS2 (Hsa)
- sptbn4.L (spectrin, beta, non-erythrocytic 4 L homeolog): implicated via orthology, IEA based on SPTBN4 (Hsa)
- sptbn4.S (spectrin, beta, non-erythrocytic 4 S homeolog): implicated via orthology, IEA based on SPTBN4 (Hsa)
- ttr.L (transthyretin L homeolog): implicated via orthology, IEA based on TTR (Hsa)
- ttr.S (transthyretin S homeolog): implicated via orthology, IEA based on TTR (Hsa)
